Organism: Mus musculus
Source: MSigDB 2026.2.Mm, GO biological process

Members (44):
Atp4b, Il1a, Ednra, Chp1, Mllt6, Slc9a1, Slc12a2, Agtr2, Trpv1, Edn1, Atp12a, Atp1a4, Spx, Atp1b3, Tesc, Scnn1b, Drd2, Atp1b2, Slc1a3, Atp4a, Umod, Ednrb, Mc3r, Atp1a2, Comt,
Atp1b1, Spp1, Sgk1, Atp1a1, Ext1, Atp6v1b1, Scn7a, Corin, Atp1a3, Agt, Slc9a3, Upk3a, Nr3c2, Scnn1a, Slc8a1, Ext2, Scnn1g, Tmprss3, Slc9b2

Set: GOBP_SODIUM_ION_HOMEOSTASIS
sodium ion homeostasis
Exact source: GO:0055078
